enterocele
Caenorhabditis elegans, Alliance of Genome Resources disease annotations

A prolapse of female genital organ that is characterized by the descent of a peritoneal sac containing small bowel into the rectovagnial space causing a bulge in the posterior vaginal wall.

Identifier: DOID:1283
Synonyms: hernia; hernias
Parent terms: is a prolapse of female genital organ; is a rectal disease; is a Anatomical Pathological Conditions
Child terms with annotated genes: meningocele (4); Encephalocele (9); Abdominal Hernia (7); Diaphragmatic Hernia (41)
Evidence codes: IEA electronic annotation

Associated genes (23):
- alh-13 (Glutamate 5-kinase): implicated via orthology, IEA based on ALDH18A1 (Hsa)
- ceh-24 (Homeobox protein ceh-24): marker via orthology, IEA based on Nkx2-1 (Rno)
- hlh-1 (Myoblast determination protein 1 homolog): marker via orthology, IEA based on Myod1 (Rno)
- nhr-116 (Nuclear receptor): marker via orthology, IEA based on Rxra (Rno)
- nhr-129 (Nuclear Hormone Receptor family): marker via orthology, IEA based on Rxra (Rno)
- nhr-136 (Nuclear hormone receptor family member nhr-136;Nuclear receptor domain-containing protein): marker via orthology, IEA based on Rxra (Rno)
- nhr-141 (Nuclear Hormone Receptor family): marker via orthology, IEA based on Rxra (Rno)
- nhr-147 (Nuclear Hormone Receptor family): marker via orthology, IEA based on Rxra (Rno)
- nhr-148 (Nuclear Hormone Receptor family): marker via orthology, IEA based on Rxra (Rno)
- nhr-149 (NR LBD domain-containing protein;Nuclear Hormone Receptor family): marker via orthology, IEA based on Rxra (Rno)
- nhr-152 (Nuclear Hormone Receptor family): marker via orthology, IEA based on Rxra (Rno)
- nhr-154 (Nuclear hormone receptor family member nhr-154): marker via orthology, IEA based on Rxra (Rno)
- nhr-168 (Nuclear Hormone Receptor family): marker via orthology, IEA based on Rxra (Rno)
- nhr-173 (Nuclear receptor): marker via orthology, IEA based on Rxra (Rno)
- nhr-206 (Nuclear receptor): marker via orthology, IEA based on Rxra (Rno)
- nhr-207 (Nuclear receptor): marker via orthology, IEA based on Rxra (Rno)
- nhr-208 (Nuclear Hormone Receptor family): marker via orthology, IEA based on Rxra (Rno)
- nhr-209 (Nuclear hormone receptor family member nhr-209): marker via orthology, IEA based on Rxra (Rno)
- nhr-221 (Nuclear Hormone Receptor family): marker via orthology, IEA based on Rxra (Rno)
- nhr-36 (Nuclear hormone receptor E75): marker via orthology, IEA based on Rxra (Rno)
- nhr-60 (Nuclear hormone receptor family member nhr-60): marker via orthology, IEA based on Rxra (Rno)
- nhr-93 (Nuclear Hormone Receptor family): marker via orthology, IEA based on Rxra (Rno)
- pax-3 (Paired box protein 3 homolog): marker via orthology, IEA based on Pax3 (Rno)

Further genes annotated to more specific terms (59):
acn-1, add-1, add-2, alh-1, alh-2, alr-1, apx-1, asic-1, asic-2, cbp-1, ceh-53, cua-1, daf-2, dbl-1, deg-1, del-1, del-4, elt-1, F52C12.6, F59A2.5, hst-1, lin-12, lrp-1, mec-10, mec-4,
mks-1, mks-2, mks-3, mks-5, mks-6, mod-5, myrf-1, myrf-2, npp-15, npp-5, plst-1, ser-1, sli-1, slt-1, sod-1, sod-2, sod-3, sod-5, sox-4, tmem-107, unc-105, unc-30, unc-55, unc-8, vab-15,
vang-1, ver-1, ver-3, ver-4, W03F8.4, wdr-4, Y48C3A.18, Y71H2AM.1, zfp-2
